Organism: Drosophila melanogaster
Source: Alliance of Genome Resources disease annotations
Evidence codes: IEA electronic annotation

Associated genes (1):
- Alg9 (ALG9, alpha-1,2-mannosyltransferase): implicated via orthology, IEA based on ALG9 (Hsa)

Disease: congenital disorder of glycosylation Il
A congenital disorder of glycosylation I that is characterized by progressive microcephaly, hypotonia, developmental delay, drug-resistant infantile epilepsy, and hepatomegaly and has material basis in homozygous mutation in the ALG9 gene on chromosome 11q23.
Identifier: DOID:0080564
Synonyms: ALG9 CONGENITAL DISORDER OF GLYCOSYLATION; CDG1L; CDG Il; CDGIl; congenital disorder of glycosylation 1l; congenital disorder of glycosylation, type 1L
Parent terms: is a congenital disorder of glycosylation type I; is a autosomal recessive disease
